Organism: Homo sapiens
Source: Gene Ontology annotations
Aspect: cellular component
Evidence codes: IPI physical interaction; TAS traceable author statement

Genes annotated directly (2):
- BAZ1A (bromodomain adjacent to zinc finger domain 1A): part of, IPI PMID:10655480; TAS PMID:10662543
- SMARCA5 (SNF2 related chromatin remodeling ATPase 5): part of, IPI PMID:10655480

GO term: ACF complex
An ISWI complex that contains an ATPase subunit of the ISWI family (SNF2H in mammals, Isw2 in S. cerevisiae), an ACF1 homolog, and generally no other subunits, though Xenopus is an exception with a third non-conserved subunit. ACF plays roles in regulation of RNA polymerase II transcription and in DNA replication and repair.
Identifier: GO:0016590
Synonyms: ATP-utilizing chromatin assembly and remodeling factor complex
Parent terms: is a ISWI-type complex
